# protein hexamerization

Organism: Canis lupus familiaris
Source: Gene Ontology annotations
Aspect: biological process
Evidence codes: IEA electronic annotation; ISS sequence or structural similarity

The formation of a protein hexamer, a macromolecular structure consisting of six noncovalently associated identical or nonidentical subunits.

Genes annotated directly (1):
- NME1 (non-metastatic cells 1, protein (NM23A) expressed in): involved in, ISS

Genes annotated directly: involved in, IEA (8):
- LETM1 (leucine zipper and EF-hand containing transmembrane protein 1)
- FIGNL1 (fidgetin like 1)
- SPAST (spastin)
- PRPS2 (phosphoribosyl pyrophosphate synthetase 2)
- TWNK (twinkle mtDNA helicase)
- LRRC8D (leucine rich repeat containing 8 VRAC subunit D)
- MAT2A (methionine adenosyltransferase 2A)
- LRRC8A (leucine rich repeat containing 8 VRAC subunit A)

Identifier: GO:0034214
Synonyms: protein hexamer assembly; protein hexamer biosynthesis; protein hexamer biosynthetic process; protein hexamer formation
Parent terms: is a protein complex oligomerization
